Organism: Homo sapiens
Source: Institute of Bioinformatics, Enrichment Map gene sets

Genes (168):
ACTL6A, AKAP8, ALPL, AZI2, BAG4, BCL7A, BIRC2, BRINP1, BTRC, CASP10, CASP2, CASP3, CASP8, CDC34, CDC37, CDK9, CHUK, COMMD1, COPB2, COPS5, CRADD, CREB1, CREBBP, CSNK2A1, DCAF7,
DDX3X, DOK1, DPF2, EGFR, ELP1, FADD, FAF1, FANCD2, FBL, FBXW11, FBXW7, FKBP5, FLNA, G3BP2, GLB1, GLG1, GTF2I, HDAC1, HDAC2, HEL2, HSP90AB1, HSPB1, IKBKB, IKBKE, IKBKG,
JUN, KPNA2, KPNA3, KPNA6, KTN1, LRPPRC, MAP2K5, MAP2K6, MAP3K1, MAP3K11, MAP3K14, MAP3K2, MAP3K7, MAP3K8, MAPK1, MAPK14, MAPK3, MAPK8, MAPK9, MAPKAPK2, MCC, MCM5, MCM7, MTIF2, NFKB1,
NFKB2, NFKBIA, NFKBIB, NFKBIE, NFKBIZ, NKIRAS1, NKIRAS2, NR2C2, NSMAF, NUPR1, PAPOLA, PDCD2, PEG3, PFDN2, PKN1, PML, POLR1A, POLR1C, POLR1D, POLR2H, POLR2L, PPP1R13L, PPP6C, PRC1, PRKCZ,
PSMC1, PSMD1, PSMD12, PSMD13, PSMD2, PSMD3, PSMD6, PSMD7, PTPN11, RASA3, RB1, REL, RELA, RELB, RIPK1, RIPK3, RNF25, RPL30, RPL4, RPL6, RPL8, RPS11, RPS13, RPS6KA5, RPS6KB1,
SEC16A, SKP1, SMARCA4, SMARCC1, SMARCC2, SMARCE1, SRC, STAT1, SUMO1, SYK, TAB1, TAB3, TANK, TBK1, TBKBP1, TIFA, TNF, TNFAIP3, TNFRSF11A, TNFRSF1A, TNFRSF1B, TNFRSF8, TNIP2, TRADD, TRAF1,
TRAF2, TRAF3, TRAF4, TRAF5, TRAF6, TRIB3, TXLNA, UBE2D2, UBE2D3, UBE2I, UNC5CL, USP11, USP2, YWHAB, YWHAG, YWHAQ, YWHAZ, ZFAND5

Pathway: TNFalpha
